# protein-disulfide reductase activity

Organism: Danio rerio
Source: Gene Ontology annotations
Aspect: molecular function
Evidence codes: IBA biological aspect of ancestor; IEA electronic annotation; ISS sequence or structural similarity

Catalysis of the reaction: a protein with reduced sulfide groups = a protein with oxidized disulfide bonds.

Genes annotated directly (7):
- chchd4a (coiled-coil-helix-coiled-coil-helix domain containing 4a): enables, IEA; ISS; IBA
- coa6 (cytochrome c oxidase assembly factor 6): enables, IBA
- coa7 (cytochrome c oxidase assembly factor 7): enables, IBA
- ero1a (endoplasmic reticulum oxidoreductase 1 alpha): enables, IEA; IBA
- ero1b (endoplasmic reticulum oxidoreductase 1 beta): enables, IEA; IBA
- sco2 (synthesis of cytochrome C oxidase 2): enables, ISS
- txnl1 (thioredoxin-like 1): enables, IBA

Further genes annotated to more specific terms (9):
- ifi30a (IFI30 lysosomal thiol reductase a)
- nxn (nucleoredoxin)
- qsox1 (quiescin Q6 sulfhydryl oxidase 1)
- qsox2 (quiescin Q6 sulfhydryl oxidase 2)
- selenot1a (selenoprotein T, 1a)
- selenot2 (selenoprotein T, 2)
- txndc17 (thioredoxin domain containing 17)
- txnrd2.2 (thioredoxin reductase 2, tandem duplicate 2)
- txnrd3 (thioredoxin reductase 3)

Identifier: GO:0015035
Synonyms: peptide disulfide oxidoreductase activity; peptide disulphide oxidoreductase activity; protein disulfide oxidoreductase activity; protein disulfide-oxidoreductase activity; protein disulphide oxidoreductase activity
Parent terms: is a disulfide oxidoreductase activity; is a catalytic activity, acting on a protein
Child terms with annotated genes: flavin-dependent sulfhydryl oxidase activity (3); protein-disulfide reductase [NAD(P)H] activity (7)
